# Dysphonia

Organism: Homo sapiens
Source: DisGeNET, all sources
Class: Mental or Behavioral Dysfunction

Score 0.1 to 0.3 (63):
- TUBB4A (tubulin beta 4A class IVa)
- ELN (elastin)
- BIN1 (bridging integrator 1)
- AR (androgen receptor)
- CHAT (choline O-acetyltransferase)
- COL13A1 (collagen type XIII alpha 1 chain)
- CRYAB (crystallin alpha B)
- DGUOK (deoxyguanosine kinase)
- DLST (dihydrolipoamide S-succinyltransferase)
- EDA (ectodysplasin A)
- ERCC2 (ERCC excision repair 2, TFIIH core complex helicase subunit)
- ERCC3 (ERCC excision repair 3, TFIIH core complex helicase subunit)
- FH (fumarate hydratase)
- FTL (ferritin light chain)
- GTF2E2 (general transcription factor IIE subunit 2)
- GTF2I (general transcription factor IIi)
- HSPG2 (heparan sulfate proteoglycan 2)
- LIMK1 (LIM domain kinase 1)
- MAX (MYC associated transcriptional regulator X)
- MDH2 (malate dehydrogenase 2)
- MYO9A (myosin IXA)
- POLG (DNA polymerase gamma, catalytic subunit)
- RET (ret proto-oncogene)
- RFC2 (replication factor C subunit 2)
- RYR1 (ryanodine receptor 1)
- SDHA (succinate dehydrogenase complex flavoprotein subunit A)
- SDHB (succinate dehydrogenase complex iron sulfur subunit B)
- SDHC (succinate dehydrogenase complex subunit C)
- SDHD (succinate dehydrogenase complex subunit D)
- SLC18A3 (solute carrier family 18 member A3)
- SLC25A1 (solute carrier family 25 member 1)
- SNAP25 (synaptosome associated protein 25)
- VAMP1 (vesicle associated membrane protein 1)
- TTN (titin)
- VHL (von Hippel-Lindau tumor suppressor)
- CLIP2 (CAP-Gly domain containing linker protein 2)
- RNF113A (ring finger protein 113A)
- SLC25A11 (solute carrier family 25 member 11)
- PRKRA (protein activator of interferon induced protein kinase EIF2AK2)
- BAZ1B (bromodomain adjacent to zinc finger domain 1B)
- GTF2IRD1 (GTF2I repeat domain containing 1)
- KMT2B (lysine methyltransferase 2B)
- MFN2 (mitofusin 2)
- SPEG (striated muscle enriched protein kinase)
- KIF1B (kinesin family member 1B)
- CIZ1 (CDKN1A interacting zinc finger protein 1)
- TBL2 (transducin beta like 2)
- COQ2 (coenzyme Q2, polyprenyltransferase)
- KCNK9 (potassium two pore domain channel subfamily K member 9)
- INPP5K (inositol polyphosphate-5-phosphatase K)
- TTC19 (tetratricopeptide repeat domain 19)
- SDHAF2 (succinate dehydrogenase complex assembly factor 2)
- THAP1 (THAP domain containing 1)
- TMEM127 (transmembrane protein 127)
- TWNK (twinkle mtDNA helicase)
- SLC5A7 (solute carrier family 5 member 7)
- SIL1 (SIL1 nucleotide exchange factor)
- PANK2 (pantothenate kinase 2)
- MGME1 (mitochondrial genome maintenance exonuclease 1)
- SYT2 (synaptotagmin 2)
- MPLKIP (M-phase specific PLK1 interacting protein)
- AGRN (agrin)
- GTF2H5 (general transcription factor IIH subunit 5)

Score below 0.1, mostly text-mined (14):
ABCB6, MATR3, ASAH1, BMP2, CSHL1, FLNC, RBPJ, MCL1, MTR, PNN, TTR, TUBB3, SMPX, PLF

UMLS: C1527344
